# apraclonidine

Organism: Homo sapiens
Source: DrugCentral

Targets (6):
- ADRA2B (adrenoceptor alpha 2B): agonist; mechanism of action; pKi 7.938; gpcr
- ADRA1D (adrenoceptor alpha 1D): pKi 6.74; gpcr
- ADRA2A (adrenoceptor alpha 2A): agonist; mechanism of action; pKi 8.54; gpcr
- ADRA2C (adrenoceptor alpha 2C): agonist; mechanism of action; pKi 7.52; gpcr
- ADRA1A (adrenoceptor alpha 1A): pKi 6.74; gpcr
- ADRA1B (adrenoceptor alpha 1B): pKi 6.74; gpcr
